# exercise-induced myalgia

Organism: Homo sapiens
Source: Harmonizome dataset HPO Gene-Disease Associations
Set type: phenotype
Association: gene-phenotype associations by mapping disease genes to disease phenotypes
Measurement: association by data aggregation

The occurrence of an unusually high amount of muscle pain following exercise. (Human Phenotype Ontology, HP_0003738)

Genes (8):
STIM1 ACADVL PYGM TRIM32 CAV3 RYR1 PHKA1 PGAM2

Link: http://compbio.charite.de/hpoweb/showterm?id=HP:0003738
